Organism: Homo sapiens
Source: miEAA, miRWalk GO mature

microRNAs (2):
hsa-miR-101-3p, hsa-miR-26b-5p

microRNA set: GO0051026 chiasma assembly
